Transcription factor: CEBPB (CCAAT enhancer binding protein beta)
Species: Homo sapiens
Database: ChEA3 tissue library, retina
Content: genes co-expressed with the factor in samples of this tissue

Co-expressed genes (300):
PLEKHF1, RGS19, C17orf67, ATG101, DHX37, SPR, AXIN1, SLC35A2, TRADD, IRAK1, ZNF598, ELL, ARPC1B, IFRD2, ARRDC2, GRWD1, MID1IP1, TICAM1, CCDC102A, MYDGF, PLOD3, TRABD, ADAT3, CTU1, PDF,
PLIN3, DDX54, TNIP2, AMDHD2, AIFM2, ISG15, FPGS, ELK1, TWF2, SLC52A2, PIM3, CTU2, SYDE1, ITPA, CENPB, MAFG, FLII, EPHB4, WDR46, EIF2S2, AGPAT2, TRIP6, RAB5IF, BCL2L12, PTBP1,
SIRT6, SLC25A43, SIPA1, CYFIP1, GNB2, ICAM3, MRM1, STT3A, NIBAN2, SLC39A1, DECR2, PPARG, CLIC1, TMPRSS9, NTMT1, CCDC137, HSPB1, SLC2A4RG, PLEKHH3, OGFR, GNB1L, CAPN15, PPAN, TEAD4, APRT,
TSSK6, AP5B1, ADRM1, REXO2, SQSTM1, BRI3, SHKBP1, WDR4, MAP2K3, ZDHHC7, TRIP10, LAMP1, PSMA7, ARHGEF1, SHMT2, RAB34, RBCK1, MPG, ZNF668, PES1, MAFK, RAB43, KIF1C, SH3KBP1, ARFGAP1,
POFUT1, PRPF31, TOR4A, MRPS24, MGAT4B, PACSIN3, ACSF2, RPS6KA4, BCAT2, SLC8B1, SPATA2L, PPP4C, TPD52L2, KCNJ5-AS1, NCLN, SACK1G, SHROOM1, GFER, MAP3K11, PROCR, PPM1F, PIEZO1, CTTN, APEX2, QPCTL,
FDX2, CBR1, ADISSP, LRRC42, MRPL4, SUCLG2, LONP1, EIF6, CAPN1, ABHD16B, TOMM34, FAM120A, MRPS12, BORCS8-MEF2B, TNFRSF1A, UBL4A, DGKZ, VASP, ABHD17A, PSMG1, CSNK1G2, CIB1, RPS2, ITPKA, DAPK3,
TMCO4, PLP2, TRIM25, LRRC8E, PXDC1, ANXA11, RITA1, HDAC7, SZRD1, S100A3, PHGDH, SEC13, FAM174C, AC093616.4, YDJC, ESYT1, MYBBP1A, ASL, STX10, FADD, TXNRD1, ZGPAT, SIRT7, TRIM11, CCDC86,
HMG20B, S100A13, NIP7, HEXB, IKBKGP1, MLX, EMD, DAP, BRMS1, NR2C2AP, TWIST1, LIME1, RHOC, CANT1, MCIDAS, VMP1, SAE1, GMEB2, REEP4, MED10, CHMP4C, PRELID1, PSMB8, GNA12, KRT18,
MROH6, EVA1B, MSN, KRT8, CHMP1A, DPP9, NQO1, PPP6R1, ELMO3, RER1, SERPINB8, UNC45A, CC2D1B, NECAP2, ATAD3A, SNX9, TNFRSF12A, COMMD5, NAA10, RHOD, DVL1, PPP1R14B, GOLPH3, SLC10A3, TFE3,
ELF4, PVR, ILK, EIF5A, SERPINB6, TMEM102, DDA1, CTNNA1, ABCF2, NOP2, GFUS, CAST, THOC6, COA4, RAB32, CD58, STX4, SENP3, SYPL1, ZBTB45P1, PLEKHN1, COASY, ACOT9, PPP1R15A, PSMB10,
TIMM8A, GCSAM, CLCF1, PHLDB3, TNNT1, CTB-75G16.1, RANGAP1, ACO1, C19orf48P, NOB1, GIPC1, MBOAT7, COLGALT1, NOP16, BCAR3, ULBP3, IKBKG, UBE2J2, AP5Z1, HGH1, HSF1, LRFN4, RRP12, TBC1D2, INO80E,
AATF, CLPTM1L, RNPEP, TPRA1, IFI35, TMEM200B, ERGIC1, TLCD1, ARHGEF18, TBK1, ELOVL1, NOC4L, FXYD5, PELO, LTBP4, PKN1, TXN, IQGAP1, TEN1, MRPL36, PFN1, TMBIM1, RPUSD1, FTSJ1, RELA
